nucleotide-sugar transmembrane transport
Gallus gallus, Gene Ontology annotations

The directed movement of nucleotide-sugars into, out of or within a cell, or between cells, by means of some agent such as a transporter or pore. Nucleotide-sugars are any nucleotide in which the distal phosphoric residue of a nucleoside 5'-diphosphate is in glycosidic linkage with a monosaccharide or monosaccharide derivative.

Identifier: GO:0015780
Parent terms: is a organophosphate ester transport; is a nucleobase-containing compound transport; is a transmembrane transport; is a carbohydrate derivative transport
Child terms with annotated genes: purine nucleotide-sugar transmembrane transport (1); pyrimidine nucleotide-sugar transmembrane transport (12)
Aspect: biological process
Evidence codes: IBA biological aspect of ancestor

Genes annotated directly (2):
- A0A8V0XUZ9: involved in, IBA
- SLC35D1 (solute carrier family 35 member D1): involved in, IBA

Further genes annotated to more specific terms (11):
SLC35A1, SLC35B4, SLC35B1, LOC107050985, TMEM241, SLC35A5, SLC35A3, SLC35C1, SLC35C2, SLC35D3, LOC121106450
